Organism: Homo sapiens
Source: Harmonizome dataset DisGeNET Gene-Disease Associations
Set type: disease
Association: gene-disease associations curated from genetic association studies
Measurement: genetic association by data aggregation from genome-wide association and other genetic association studies

Genes (11):
IL2RA, ISG20, APOH, MS4A1, ADA2, KRT20, TPP2, IL10, TNFRSF13B, LRBA, TGFB1

Gene set: Evans Syndrome
Link: https://www.disgenet.org/browser/0/1/0/C0272126
